iron-responsive element binding
Dictyostelium discoideum, Gene Ontology annotations

Binding to an iron-responsive element, a regulatory sequence found in the 5'- and 3'-untranslated regions of mRNAs encoding many iron-binding proteins.

Identifier: GO:0030350
Synonyms: IRE binding
Parent terms: is a mRNA binding
Aspect: molecular function
Evidence codes: IBA biological aspect of ancestor

Genes annotated directly (1):
- aco1 (aconitate hydratase): enables, IBA
